Organism: Escherichia coli K-12
Source: Gene Ontology annotations
Aspect: molecular function
Evidence codes: IDA direct assay; IEA electronic annotation; IMP mutant phenotype

Genes annotated directly (1):
- mdh: enables, IDA PMID:2993232; IMP PMID:4914076; IDA PMID:4960671; IEA

Further genes annotated to more specific terms (4):
mqo, maeB, dmlA, maeA

GO term: malate dehydrogenase activity
Catalysis of the reversible conversion of pyruvate or oxaloacetate to malate.
Identifier: GO:0016615
Parent terms: is a oxidoreductase activity, acting on CH-OH group of donors
Child terms with annotated genes: malic enzyme activity (2); L-malate dehydrogenase (quinone) activity (1); L-malate dehydrogenase (NAD+) activity (1); D-malate dehydrogenase (decarboxylating) (NAD+) activity (1)
